Myeloid cell, Conjunctiva
Mus musculus, CellMarker 2.0

Cell Ontology: CL:0000763
Papers: Single-cell transcriptional profiling of murine conjunctival immune cells reveals distinct populations expressing homeostatic and regulatory genes. Mucosal immunology 2022 (PMID 35361907)
Tissue: Conjunctiva
Condition: normal

Marker genes (3):
- Ccr2 (C-C motif chemokine receptor 2): experiment (PMID 35361907)
- Itgam (integrin alpha M): experiment (PMID 35361907)
- Itgax (integrin alpha X): experiment (PMID 35361907)
